Organism: Homo sapiens
Source: Harmonizome dataset HPO Gene-Disease Associations
Set type: phenotype
Association: gene-phenotype associations by mapping disease genes to disease phenotypes
Measurement: association by data aggregation

Genes (118):
- PIGL (phosphatidylinositol glycan anchor biosynthesis class L)
- SATB2 (SATB homeobox 2)
- ADAMTS2 (ADAM metallopeptidase with thrombospondin type 1 motif 2)
- PORCN (porcupine O-acyltransferase)
- CREBBP (CREB binding lysine acetyltransferase)
- TFAP2A (transcription factor AP-2 alpha)
- COL11A1 (collagen type XI alpha 1 chain)
- CCBE1 (collagen and calcium binding EGF domains 1)
- EDARADD (EDAR associated via death domain)
- WDR19 (WD repeat domain 19)
- RECQL4 (RecQ like helicase 4)
- ROR2 (ROR family WNT receptor 2)
- BAZ1B (bromodomain adjacent to zinc finger domain 1B)
- EVC2 (EvC ciliary complex subunit 2)
- TCOF1 (treacle ribosome biogenesis factor 1)
- B3GLCT (beta 3-glucosyltransferase)
- HRAS (HRas proto-oncogene, GTPase)
- CHSY1 (chondroitin sulfate synthase 1)
- AMELX (amelogenin X-linked)
- MGAT2 (alpha-1,6-mannosyl-glycoprotein 2-beta-N-acetylglucosaminyltransferase)
- VPS13B (vacuolar protein sorting 13 homolog B)
- GHR (growth hormone receptor)
- PDZD7 (PDZ domain containing 7)
- FLNA (filamin A)
- NHS (NHS actin remodeling regulator)
- WNT10A (Wnt family member 10A)
- RBBP8 (RB binding protein 8, endonuclease)
- PAX9 (paired box 9)
- NOP10 (NOP10 ribonucleoprotein)
- TRPS1 (transcriptional repressor GATA binding 1)
- KRAS (KRas proto-oncogene, GTPase)
- TBX22 (T-box transcription factor 22)
- NAA10 (N-alpha-acetyltransferase 10, NatA catalytic subunit)
- NECTIN4 (nectin cell adhesion molecule 4)
- FGF10 (fibroblast growth factor 10)
- PIK3R1 (phosphoinositide-3-kinase regulatory subunit 1)
- SMARCAL1 (SNF2 related chromatin remodeling annealing helicase 1)
- GALNT3 (polypeptide N-acetylgalactosaminyltransferase 3)
- FGF23 (fibroblast growth factor 23)
- IFT43 (intraflagellar transport 43)
- TMCO1 (transmembrane and coiled-coil domains 1)
- POLR1D (RNA polymerase I and III subunit D)
- EDAR (ectodysplasin A receptor)
- RAI1 (retinoic acid induced 1)
- FLII (FLII actin remodeling protein)
- ADGRV1 (adhesion G protein-coupled receptor V1)
- FGF3 (fibroblast growth factor 3)
- CTSK (cathepsin K)
- SCARF2 (scavenger receptor class F member 2)
- GTF2IRD1 (GTF2I repeat domain containing 1)
- ATP6V0A2 (ATPase H+ transporting V0 subunit a2)
- ALX4 (ALX homeobox 4)
- ORC1 (origin recognition complex subunit 1)
- SMOC2 (SPARC related modular calcium binding 2)
- MSX1 (msh homeobox 1)
- IKBKG (inhibitor of nuclear factor kappa B kinase regulatory subunit gamma)
- KL (klotho)
- COL3A1 (collagen type III alpha 1 chain)
- UBR1 (ubiquitin protein ligase E3 component n-recognin 1)
- SH3BP2 (SH3 domain binding protein 2)
- PCNT (pericentrin)
- EYA1 (EYA transcriptional coactivator and phosphatase 1)
- RPS6KA3 (ribosomal protein S6 kinase A3)
- TRAF6 (TNF receptor associated factor 6)
- CDH3 (cadherin 3)
- DHODH (dihydroorotate dehydrogenase (quinone))
- LIMK1 (LIM domain kinase 1)
- MCOLN1 (mucolipin TRP cation channel 1)
- CHST3 (carbohydrate sulfotransferase 3)
- PIGA (phosphatidylinositol glycan anchor biosynthesis class A)
- FAM20C (FAM20C golgi associated secretory pathway kinase)
- NFKBIA (NFKB inhibitor alpha)
- ANKRD11 (ankyrin repeat domain 11)
- ZDHHC15 (zDHHC palmitoyltransferase 15)
- CA2 (carbonic anhydrase 2)
- WDR35 (WD repeat domain 35)
- FGFR1 (fibroblast growth factor receptor 1)
- IFT122 (intraflagellar transport 122)
- PITX2 (paired like homeodomain 2)
- RFC2 (replication factor C subunit 2)
- LTBP3 (latent transforming growth factor beta binding protein 3)
- TNXB (tenascin XB)
- IDUA (alpha-L-iduronidase)
- EDA (ectodysplasin A)
- KDM6A (lysine demethylase 6A)
- ANTXR2 (ANTXR cell adhesion molecule 2)
- EVC (EvC ciliary complex subunit 1)
- FOXC1 (forkhead box C1)
- B3GAT3 (beta-1,3-glucuronyltransferase 3)
- MBD5 (methyl-CpG binding domain protein 5)
- SEC23A (SEC23 homolog A, COPII component)
- POLR1C (RNA polymerase I and III subunit C)
- ADAMTS10 (ADAM metallopeptidase with thrombospondin type 1 motif 10)
- TGFA (transforming growth factor alpha)
- GJA1 (gap junction protein alpha 1)
- FGFR3 (fibroblast growth factor receptor 3)
- EDA2R (ectodysplasin A2 receptor)
- TP63 (tumor protein p63)
- BCOR (BCL6 corepressor)
- AXIN2 (axin 2)
- USH2A (usherin)
- DHCR7 (7-dehydrocholesterol reductase)
- WHRN (whirlin)
- UBE3B (ubiquitin protein ligase E3B)
- FBN1 (fibrillin 1)
- FAT4 (FAT atypical cadherin 4)
- KMT2D (lysine methyltransferase 2D)
- FGFR2 (fibroblast growth factor receptor 2)
- CLIP2 (CAP-Gly domain containing linker protein 2)
- GTF2I (general transcription factor IIi)
- MYO7A (myosin VIIA)
- OCRL (OCRL inositol polyphosphate-5-phosphatase)
- TBL2 (transducin beta like 2)
- DLX3 (distal-less homeobox 3)
- NECTIN1 (nectin cell adhesion molecule 1)
- IRF6 (interferon regulatory factor 6)
- SBDS (SBDS ribosome maturation factor)
- ELN (elastin)

Gene set: abnormality of dental morphology
An abnormality of the morphology of the tooth. (Human Phenotype Ontology, HP_0006482)
Link: http://compbio.charite.de/hpoweb/showterm?id=HP:0006482
